# Dmel\CG10631 (uncharacterized protein)

Organism: Drosophila melanogaster
Source: TFLink, small- and large-scale evidence

Targets (11):
- alc (alicorn)
- Mal-A5 (Maltase A5)
- gw (gawky)
- Ucp4A (Uncoupling protein 4A)
- PlexA (Plexin A)
- CG8142 (uncharacterized protein)
- bbx (bobby sox)
- lgs (legless)
- CG8788 (uncharacterized protein)
- plexA-RB
- CG44286 (uncharacterized protein)
